Organism: Homo sapiens
Source: miEAA, NPInter mature

microRNAs (52):
hsa-miR-1-3p, hsa-miR-1224-3p, hsa-miR-1226-3p, hsa-miR-1238-3p, hsa-miR-124-3p, hsa-miR-1247-5p, hsa-miR-1260a, hsa-miR-1260b, hsa-miR-1263, hsa-miR-1266-5p, hsa-miR-1305, hsa-miR-148a-3p, hsa-miR-148b-3p, hsa-miR-150-3p, hsa-miR-152-3p, hsa-miR-182-3p, hsa-miR-1825, hsa-miR-191-3p, hsa-miR-1913, hsa-miR-196a-3p, hsa-miR-196b-3p, hsa-miR-1972, hsa-miR-206, hsa-miR-22-3p, hsa-miR-2276-3p,
hsa-miR-3125, hsa-miR-3131, hsa-miR-3143, hsa-miR-3148, hsa-miR-3153, hsa-miR-3175, hsa-miR-3179, hsa-miR-324-3p, hsa-miR-421, hsa-miR-4270, hsa-miR-4272, hsa-miR-4294, hsa-miR-494-3p, hsa-miR-500a-3p, hsa-miR-501-3p, hsa-miR-502-3p, hsa-miR-548d-3p, hsa-miR-548m, hsa-miR-548x-3p, hsa-miR-551b-3p, hsa-miR-556-3p, hsa-miR-561-3p, hsa-miR-585-3p, hsa-miR-615-3p, hsa-miR-617,
hsa-miR-890, hsa-miR-96-3p

microRNA set: RCC2
